Organism: Homo sapiens
Source: miEAA, miRWalk GO mature

microRNAs (109):
hsa-miR-101-3p, hsa-miR-30d-5p, hsa-miR-186-5p, hsa-miR-7-5p, hsa-miR-328-3p, hsa-let-7a-5p, hsa-miR-455-3p, hsa-miR-30a-5p, hsa-miR-361-5p, hsa-miR-15b-5p, hsa-miR-324-5p, hsa-miR-375-3p, hsa-miR-26a-5p, hsa-miR-1236-3p, hsa-miR-378a-5p, hsa-miR-128-3p, hsa-miR-93-3p, hsa-miR-940, hsa-miR-339-5p, hsa-miR-222-3p, hsa-miR-708-5p, hsa-let-7d-5p, hsa-miR-766-3p, hsa-miR-130b-3p, hsa-miR-769-5p,
hsa-miR-1914-5p, hsa-let-7e-5p, hsa-miR-26b-5p, hsa-miR-1226-3p, hsa-miR-92a-3p, hsa-miR-34a-5p, hsa-miR-1180-3p, hsa-miR-33a-5p, hsa-miR-22-5p, hsa-miR-615-3p, hsa-miR-342-3p, hsa-miR-155-5p, hsa-miR-320a-3p, hsa-miR-500a-3p, hsa-miR-106b-3p, hsa-miR-98-5p, hsa-miR-29a-3p, hsa-miR-296-3p, hsa-miR-340-5p, hsa-miR-769-3p, hsa-miR-23b-3p, hsa-miR-149-5p, hsa-miR-125a-3p, hsa-miR-215-5p, hsa-miR-99a-5p,
hsa-miR-1-3p, hsa-miR-28-5p, hsa-miR-27a-3p, hsa-miR-31-3p, hsa-miR-374b-5p, hsa-miR-877-3p, hsa-miR-1224-5p, hsa-miR-877-5p, hsa-miR-1260b, hsa-miR-196a-5p, hsa-miR-181b-5p, hsa-miR-10a-5p, hsa-miR-25-3p, hsa-miR-31-5p, hsa-miR-22-3p, hsa-miR-218-5p, hsa-miR-221-3p, hsa-miR-19b-3p, hsa-miR-23a-3p, hsa-miR-373-3p, hsa-miR-423-3p, hsa-miR-100-5p, hsa-miR-30a-3p, hsa-miR-1229-3p, hsa-miR-18a-3p,
hsa-miR-106b-5p, hsa-miR-125b-5p, hsa-miR-10b-5p, hsa-miR-1301-3p, hsa-miR-335-5p, hsa-miR-9-5p, hsa-miR-484, hsa-miR-30c-5p, hsa-miR-204-5p, hsa-miR-148a-3p, hsa-miR-92b-3p, hsa-miR-331-3p, hsa-miR-146a-5p, hsa-miR-16-5p, hsa-miR-185-5p, hsa-miR-20a-5p, hsa-miR-1250-5p, hsa-miR-330-3p, hsa-miR-182-5p, hsa-miR-193b-3p, hsa-miR-1296-5p, hsa-miR-124-3p, hsa-let-7b-5p, hsa-miR-103a-3p, hsa-miR-24-3p,
hsa-miR-93-5p, hsa-miR-744-5p, hsa-miR-192-5p, hsa-miR-652-3p, hsa-let-7c-5p, hsa-let-7g-5p, hsa-miR-421, hsa-miR-181a-5p, hsa-miR-324-3p

microRNA set: GO0005643 nuclear pore
